# oral cell line

Organism: Homo sapiens
Source: Harmonizome dataset TISSUES Text-mining Tissue Protein Expression Evidence Scores
Set type: tissue
Association: protein-tissue associations from automated text-mining of biomedical literature
Measurement: association by text-mining

Genes (17):
MCL1, HDGF, ATG12, ATG7, ADK, BMI1, CCNB1, BECN1, ABCG2, NGFR, RNASEH2A, CDK2, CCND1, FOXA1, ABCB1, FOXA2, CD44
